Organism: Homo sapiens
Source: Harmonizome
Gene-phenotype associations sourced from curated repositories, GWAS catalogues, animal models and the scientific literature

## Orthostatic Tremor
Genes: CHMP1B, TWNK

## Tremor By Anatomical Site
Tremor classified by the affected body part. (Human Phenotype Ontology, HP_0030188)
Genes: PPP2R2B

## Abnormality Of The Sella Turcica
Abnormality of the sella turcica, a saddle-shaped depression in the sphenoid bone at the base of the human skull. (Human Phenotype Ontology, HP_0002679)
Genes: CDH11, NKX2-1, STUB1

## Glucocorticoid Resistance, Cellular
Genes: NR3C1

## Reduced Proportion Of Cd4-Negative, Cd8-Negative, Alpha-Beta Regulatory T Cells
Genes: FOXP3

## Elevated Proportion Of Cd4-Negative, Cd8-Negative, Alpha-Beta Regulatory T Cells
Genes: CASP10, FAS, FASLG, PRKCD, RASGRP1

## Elongated Sella Turcica
Genes: NOTCH2

## Stat3 Gain Of Function
Genes: STAT3

## Deformed Sella Turcica
Genes: DYM

## Tongue Thrusting
Genes: BRAF, FOXG1, KIF15, MAGEL2, PIGQ

## Short Frenulum Of Tongue
Genes: B3GLCT, FREM1, NDP, SPECC1L, TBC1D24, WDR35

## Movement Abnormality Of The Tongue
Genes: MTPAP, TUBB4A

## Tongue Pigmentation
Genes: PPM1F

## Exaggerated Median Tongue Furrow
Genes: SOX5

## Postoperative Nausea
Genes: ABCB1, CYP3A4, FLVCR1, HTR3A, OPRM1, POR

## Episodic Hypokalemia
Genes: CACNA1S, GABRA3, KCNE3, KCNJ18, SCN4A

## Asymmetric Growth
A growth pattern that displays an abnormal difference between the left and the right side. (Human Phenotype Ontology, HP_0100555)
Genes: ARL6IP6, HRAS, IKBKG, KRAS, NRAS, PIK3CA

## Cutaneous Anergy
Inability to react to a delayed hypersensitivity skin test. (Human Phenotype Ontology, HP_0002965)
Genes: CIITA, EPG5, JAK3, RFX5, RFXANK, RFXAP

## Watery Diarrhoea
Genes: CFTR, SLC10A2, SLC17A5, SLC26A3, VIP

## Platinum Measurement
Genes: ADARB1, MYH14, MYT1L, SEM1, TEAD1, TENM3

## Hyperchloriduria
Genes: BSND, CLCNKA, CLCNKB, KCNJ1, SLC12A1

## Learning Difficulties
Genes: CACNA1A, FAM111A, HUWE1, KRAS, PIK3CA, PTEN

## Generalized Hypertrichosis
Genes: ARID1A, ATP6V1B2, KCNH1, KCNK4, SETBP1, SRD5A3

## Prominent Coccyx
Genes: CDK13, COLEC10, COLEC11, MASP1, SH3PXD2B, TAF1

## Earache
Genes: BATF2, NF2, NHS, PDGFB, SMARCB1, SUFU


Collection: DisGeNET Gene-Phenotype Associations
